Organism: Dictyostelium discoideum
Source: Gene Ontology annotations
Aspect: molecular function
Evidence codes: IBA biological aspect of ancestor; IEA electronic annotation; ISS sequence or structural similarity

Genes annotated directly (1):
- hddc2 (HD domain-containing protein 2): enables, IEA; ISS; IBA

GO term: 5'-deoxynucleotidase activity
Catalysis of the reaction: a 2'-deoxyribonucleoside 5'-phosphate + H2O = a 2'-deoxyribonucleoside + phosphate.
Identifier: GO:0002953
Parent terms: is a 5'-nucleotidase activity
